positive regulation of sodium ion transport
Rattus norvegicus, Gene Ontology annotations

Any process that increases the frequency, rate or extent of the directed movement of sodium ions (Na+) into, out of or within a cell, or between cells, by means of some agent such as a transporter or pore.

Identifier: GO:0010765
Parent terms: is a regulation of sodium ion transport; is a positive regulation of monoatomic ion transport
Regulates: positively regulates sodium ion transport
Child terms with annotated genes: positive regulation of sodium ion transmembrane transport (18)
Aspect: biological process
Evidence codes: IBA biological aspect of ancestor; IDA direct assay; IEA electronic annotation; IMP mutant phenotype; ISO sequence orthology; ISS sequence or structural similarity

Genes annotated directly (15):
- Akt2 (AKT serine/threonine kinase 2): acts upstream of or within, IMP PMID:17715136 | involved in, IEA
- Ank3 (ankyrin 3): involved in, IDA PMID:15579534; IMP (occurs in cardiac muscle cell) PMID:18180363
- Akt3 (AKT serine/threonine kinase 3): acts upstream of or within, IMP PMID:17715136 | involved in, IEA
- Prss8 (serine protease 8): acts upstream of or within, ISO | involved in, IBA
- Scn2b (sodium voltage-gated channel beta subunit 2): involved in, IEA; ISO
- Akt1 (AKT serine/threonine kinase 1): acts upstream of or within, IMP PMID:17715136; ISO | involved in, IEA
- Sgk1 (serum/glucocorticoid regulated kinase 1): acts upstream of or within, IMP PMID:17715136
- Ahcyl1 (adenosylhomocysteinase-like 1): acts upstream of or within, ISO | involved in, ISO
- Scn5a (sodium voltage-gated channel alpha subunit 5): involved in, ISS; ISO
- Wnk3 (WNK lysine deficient protein kinase 3): involved in, IEA; ISO
- Gnas (GNAS complex locus): involved in, IMP PMID:10381586
- Cnksr3 (Cnksr family member 3): involved in, ISS; ISO
- Scn3b (sodium voltage-gated channel beta subunit 3): involved in, IEA; ISO
- Cxcl1 (C-X-C motif chemokine ligand 1): involved in, IDA PMID:18816377
- Adrb2 (adrenoceptor beta 2): involved in, IDA PMID:6247002

Genes annotated directly: involved in, ISO (4):
Gpd1l, Nkx2-5, Scn1b, Scn4b

Genes annotated directly: acts upstream of or within, ISO (5):
Nedd4l, Fgf12, Cntn1, Ikbkb, Fgf14

Further genes annotated to more specific terms (15):
- Arf1 (ARF GTPase 1)
- Atp1b1 (ATPase Na+/K+ transporting subunit beta 1)
- Atp1b2 (ATPase Na+/K+ transporting subunit beta 2)
- Atp1b3 (ATPase Na+/K+ transporting subunit beta 3)
- Chp1 (calcineurin-like EF-hand protein 1)
- Fgf13 (fibroblast growth factor 13)
- Fxyd1 (FXYD domain-containing ion transport regulator 1)
- Fxyd2 (FXYD domain-containing ion transport regulator 2)
- Fxyd3 (FXYD domain-containing ion transport regulator 3)
- Fxyd4 (FXYD domain-containing ion transport regulator 4)
- Fxyd5 (FXYD domain-containing ion transport regulator 5)
- Fxyd6 (FXYD domain-containing ion transport regulator 6)
- Fxyd7 (FXYD domain-containing ion transport regulator 7)
- Nos1 (nitric oxide synthase 1)
- Stk39 (serine threonine kinase 39)
